metaphase plate
Drosophila melanogaster, Gene Ontology annotations

The intracellular plane, located halfway between the poles of the spindle, where chromosomes align during metaphase of mitotic or meiotic nuclear division.

Identifier: GO:0070090
Parent terms: is a intracellular anatomical structure
Aspect: cellular component
Evidence codes: IDA direct assay

Genes annotated directly (1):
- Mgtor (Megator): located in, IDA PMID:15356261
